Organism: Gallus gallus
Source: miRDB v6.0
Method: targets predicted by MirTarget, scored from 50 to 100; a score above 80 is most likely real

Predicted targets, score 80 to 90 (14):
ADPRHL2 CLCN3 CNIH3 CYYR1 EPHA10 GNB1 MID1 PIF1 PLEKHA8 PPIL2 RSPH10B TGFBRAP1 TNFRSF19 TP53I11

Predicted targets, score 90 to 100 (1):
CIT

Transcript models since retired from RefSeq, score 80 or more (4):
- XM_004935297
- XM_004939641
- XM_015292470
- XM_004939640

microRNA: gga-miR-365-2-5p
